# blepharophimosis, ptosis, and epicanthus inversus syndrome

Organism: Xenopus laevis
Source: Alliance of Genome Resources disease annotations
Evidence codes: IEA electronic annotation

A syndrome characterized by blepharophimosis, ptosis, epicanthus inversus, and telecanthus with (type I) or without (premature ovarian failure) that has material basis in heterozygous or rarely homozygous mutation in the FOXL2 gene on chromosome 3q22.3.

Associated genes (2):
- foxl2.L (forkhead box L2 L homeolog): implicated via orthology, IEA based on FOXL2 (Hsa)
- foxl2.S (forkhead box L2 S homeolog): implicated via orthology, IEA based on FOXL2 (Hsa)

Identifier: DOID:14778
Synonyms: blepharophimosis, ptosis, and epicanthus inversus; blepharophimosis-ptosis-epicanthus inversus syndrome; blepharophimosis syndrome; BPES
Parent terms: is a autosomal genetic disease; is a blepharophimosis; is a Duane retraction syndrome; is a Urogenital Abnormalities; is a Skin Abnormalities
